# PMC4496176-oncotarget-06-8687-s003.xls-breast Down-Regulated-05412 Arrhythmogenic Right Ventricular Cardiomyopathy ARVC 42

Organism: Homo sapiens
Source: Enrichr library Rummagene signatures
Set type: gene sets mined from supplementary tables of open-access papers
Resource: https://rummagene.com/

Labelled down (24):
ZIC3, SRY, SPZ1, POU5F1B, TTF1, MSX1, PATZ1, POU6F1, BACH2, PLXNA2, VDR, POU5F1, STAT6, PBX1, PAX5, SMAD3, SRF, ZNF219, IRF7, STAT3, ALX4, NR6A1, TNFRSF25, POU1F1

Study: PMC4496176
